# morphogenesis of embryonic epithelium

Organism: Mus musculus
Source: Gene Ontology annotations
Aspect: biological process
Evidence codes: IBA biological aspect of ancestor; IMP mutant phenotype

The process in which the anatomical structures of embryonic epithelia are generated and organized.

Genes annotated directly (13):
- Scrib (scribbled planar cell polarity): acts upstream of or within, IMP PMID:12499390
- Fgfr2 (fibroblast growth factor receptor 2): acts upstream of or within, IMP PMID:15843416
- Aldh1a2 (aldehyde dehydrogenase family 1, subfamily A2): acts upstream of or within, IMP PMID:15739227
- Ctnnb1 (catenin beta 1): acts upstream of or within, IMP PMID:16102745
- Tgfb1i1 (transforming growth factor beta 1 induced transcript 1): acts upstream of or within, IMP PMID:15687259
- Vegfc (vascular endothelial growth factor C): acts upstream of or within, IMP PMID:14634646
- Grsf1 (G-rich RNA sequence binding factor 1): acts upstream of or within, IMP PMID:15857914
- Kdf1 (keratinocyte differentiation factor 1): involved in, IMP PMID:24075906
- Lama5 (laminin, alpha 5): acts upstream of or within, IMP PMID:16365040
- Tbx18 (T-box18): acts upstream of or within, IMP PMID:16511601 | involved in, IBA
- Pcdh8 (protocadherin 8): acts upstream of or within, IMP PMID:12591245
- Jag2 (jagged 2): acts upstream of or within, IMP PMID:16607638
- Pdx1 (pancreatic and duodenal homeobox 1): acts upstream of or within, IMP PMID:8625829

Further genes annotated to more specific terms (169):
Alx1 Kdm2a Sall1 St14 Gdf7 Wnt5a Sox11 Luzp1 Glmn Ipmk Smarca5 Gli2 Med12 Six1 Bmp5 Shroom3 Fgf10 Tsc1 Hectd1 Tgfb1 Bmp4 Pfn1 Ift57 Lhx2 Llgl2
Bbs4 Bmp7 Rala Brpf1 Spint2 Wnt6 Opa1 Smarca1 Bcl10 Fzd6 Mir217 Lrp2 Rps7 Map3k7 Kdm2b Rarg Ptch1 Ptk7 Slc39a12 Prkacb Stk3 Aldh1a1 Tmed2 Fgf8 Ovol2
Irx2 Nup50 Hand1 Tctn1 Hif1a Apaf1 Tgif1 Rock2 Kat2a Arhgap35 Rgma Gatad2a T Casp3 Sec24b Mthfr Rdh10 Zfp568 Wnt9b Nckap1 Pals1 Shh Twist1 Traf6 Sufu
Celsr1 Prickle1 Hes5 Cfl1 Lrp6 Dlc1 Htt Abl2 Mir216b Cecr2 Wdr83 Stk4 Ift122 Arid1a Tead2 Nog Ift52 Zic5 Trp63 Cdk20 Vasp Irx3 Lmo4 Ski Osr1
Tulp3 Hnf1b Kdm6a Tgfb2 Rab23 Wnt7b Gdnf Ift38 Stil Enah Adm Sdc4 Sfrp2 Fuz Specc1l Sall4 Folr1 Fzd3 Mib1 Coq7 Cthrc1 Tfap2a Pax3 Cc2d2a Cobl
Prkaca Sox8 Rara Ret Hs2st1 Zeb2 Kif20b Zic2 Dvl2 Casp8 Phactr4 Nodal Grhl3 Setd2 Brd2 Deaf1 Shank3 Epb41l5 Mthfd1 Irx1 Grem1 Sox9 Plxnb2 Spint1 Dvl1
Mir216a Wnt4 Grhl2 Gata3 Pax2 Hhex Aldh1a3 Pax8 Vangl2 Tsc2 Sfrp1 Lias Cited2 Mthfd1l Trim71 Abl1 Ift172 Sema4c Mks1

Identifier: GO:0016331
Parent terms: is a morphogenesis of an epithelium; is a embryonic morphogenesis
Child terms with annotated genes: embryonic epithelial tube formation (155); neural plate morphogenesis (9); neural fold formation (9); optic cup morphogenesis involved in camera-type eye development (7); establishment or maintenance of polarity of embryonic epithelium (3); anterior neuropore closure (2); neuropore closure (2); primary lung bud formation (2); prostatic bud formation (4); mammary gland bud formation (2)
